histone H2AXY142 phosphatase activity
Bos taurus, Gene Ontology annotations

Catalysis of the reaction: histone H2AX tyrosine phosphate (position 142) + H2O = histone H2AX tyrosine (position 142) + phosphate.

Identifier: GO:0140793
Synonyms: histone H2-Y142 phosphatase activity; histone tyrosine phosphatase activity (H2-Y142 specific)
Parent terms: is a histone phosphatase activity
Aspect: molecular function
Evidence codes: ISS sequence or structural similarity

Genes annotated directly (1):
- EYA2 (EYA transcriptional coactivator and phosphatase 2): enables, ISS
